Frequent falls
Homo sapiens, Human Phenotype Ontology gene annotations

Identifier: HP:0002359
Parent terms: is a Functional motor deficit

Genes with this phenotype in their diseases (149):
- ACTA1 (actin alpha 1, skeletal muscle): congenital myopathy 2a, typical, autosomal dominant (OMIM:161800)
- ADAR (adenosine deaminase RNA specific): Familial infantile bilateral striatal necrosis (ORPHA:225154, occasional)
- ADCY5 (adenylate cyclase 5): Dyskinesia with Orofacial Involvement, Autosomal Recessive (OMIM:619647, 1/2)
- ADSS1 (adenylosuccinate synthase 1): Adenylosuccinate synthetase-like 1-related distal myopathy (ORPHA:482601, occasional)
- ALG14 (ALG14 UDP-N-acetylglucosaminyltransferase subunit): Congenital myasthenic syndrome with glycosylation defect (ORPHA:353327, occasional); congenital myasthenic syndrome 15 (OMIM:616227)
- ALG2 (ALG2 alpha-1,3/1,6-mannosyltransferase): Congenital myasthenic syndrome with glycosylation defect (ORPHA:353327, occasional)
- ARG1 (arginase 1): arginase deficiency (OMIM:207800, 1/1)
- ARHGAP19 (Rho GTPase activating protein 19): Charcot-Marie-Tooth disease type 2KK (OMIM:621466, 1/1)
- ARHGEF2 (Rho/Rac guanine nucleotide exchange factor 2): neurodevelopmental disorder with midbrain and hindbrain malformations (OMIM:617523, 2/2)
- ARSA (arylsulfatase A): Metachromatic leukodystrophy, adult form (ORPHA:309271, frequent); Metachromatic leukodystrophy, juvenile form (ORPHA:309263, frequent); Metachromatic leukodystrophy, late infantile form (ORPHA:309256, frequent)
- ASAH1 (N-acylsphingosine amidohydrolase 1): spinal muscular atrophy-progressive myoclonic epilepsy syndrome (OMIM:159950, 3/6); Spinal muscular atrophy-progressive myoclonic epilepsy syndrome (ORPHA:2590, frequent)
- ATL1 (atlastin GTPase 1): Autosomal dominant spastic paraplegia type 3 (ORPHA:100984, very rare)
- ATP2B3 (ATPase plasma membrane Ca2+ transporting 3): X-linked non progressive cerebellar ataxia (ORPHA:314978, frequent)
- ATP6AP2 (ATPase H+ transporting accessory protein 2): X-linked intellectual disability, Hedera type (ORPHA:93952, occasional)
- ATXN7L3 (ataxin 7 like 3): Harel-Tora neurodevelopmental syndrome (OMIM:621377, 1/1)
- B4GALNT1 (beta-1,4-N-acetyl-galactosaminyltransferase 1): hereditary spastic paraplegia 26 (OMIM:609195)
- BSCL2 (BSCL2 lipid droplet biogenesis associated, seipin): neuronopathy, distal hereditary motor, type 5C (OMIM:619112)
- CACNA1A (calcium voltage-gated channel subunit alpha1 A): spinocerebellar ataxia type 6 (OMIM:183086, 1/5)
- CCDC78 (coiled-coil domain containing 78): congenital myopathy with internal nuclei and atypical cores (OMIM:614807, 3/5)
- CFL2 (cofilin 2): nemaline myopathy 7 (OMIM:610687, 2/2)
- CHP1 (calcineurin like EF-hand protein 1): spastic ataxia 9, autosomal recessive (OMIM:618438, 1/2)
- CLN8 (CLN8 transmembrane ER and ERGIC protein): Northern epilepsy (ORPHA:1947, occasional)
- COL12A1 (collagen type XII alpha 1 chain): Ullrich congenital muscular dystrophy (ORPHA:75840, frequent)
- COL13A1 (collagen type XIII alpha 1 chain): Synaptic congenital myasthenic syndrome (ORPHA:98915, very rare)
- COL6A1 (collagen type VI alpha 1 chain): Ullrich congenital muscular dystrophy (ORPHA:75840, frequent)
- COL6A2 (collagen type VI alpha 2 chain): Ullrich congenital muscular dystrophy (ORPHA:75840, frequent)
- COL6A3 (collagen type VI alpha 3 chain): Ullrich congenital muscular dystrophy (ORPHA:75840, frequent)
- COLQ (collagen like tail subunit of asymmetric acetylcholinesterase): Synaptic congenital myasthenic syndrome (ORPHA:98915, very rare)
- COQ2 (coenzyme Q2, polyprenyltransferase): Multiple system atrophy, parkinsonian type (ORPHA:98933, frequent); Multiple system atrophy, cerebellar type (ORPHA:227510, frequent)
- COX18 (cytochrome c oxidase assembly factor COX18): Charcot-Marie-tooth disease axonal type 2MM (OMIM:621488, 1/1)
- COX20 (cytochrome c oxidase assembly factor COX20): mitochondrial complex IV deficiency, nuclear type 11 (OMIM:619054, 1/2)
- CRPPA (CDP-L-ribitol pyrophosphorylase A): Congenital muscular dystrophy without intellectual disability (ORPHA:370980, frequent)
- CWF19L1 (CWF19 like cell cycle control factor 1): autosomal recessive spinocerebellar ataxia 17 (OMIM:616127, 2/2); Autosomal recessive cerebellar ataxia due to CWF19L1 deficiency (ORPHA:453521, frequent)
- DAB1 (DAB adaptor protein 1): spinocerebellar ataxia type 37 (OMIM:615945)
- DNAJC13 (DnaJ heat shock protein family (Hsp40) member C13): Hereditary late-onset Parkinson disease (ORPHA:411602, frequent)
- DNMT3B (DNA methyltransferase 3 beta): Facioscapulohumeral dystrophy (ORPHA:269, frequent)
- DPAGT1 (dolichyl-phosphate N-acetylglucosaminephosphotransferase 1): Congenital myasthenic syndrome with glycosylation defect (ORPHA:353327, occasional)
- DUX4 (double homeobox 4): Facioscapulohumeral dystrophy (ORPHA:269, frequent)
- DUX4L1 (double homeobox 4 like 1 (pseudogene)): Facioscapulohumeral dystrophy (ORPHA:269, frequent)
- DYM (dymeclin): Dyggve-Melchior-Clausen disease (ORPHA:239, occasional)
- DYNC1H1 (dynein cytoplasmic 1 heavy chain 1): Charcot-Marie-Tooth disease axonal type 2O (OMIM:614228, 3/12)
- EIF4G1 (eukaryotic translation initiation factor 4 gamma 1): Hereditary late-onset Parkinson disease (ORPHA:411602, frequent)
- FA2H (fatty acid 2-hydroxylase): Autosomal recessive spastic paraplegia type 35 (ORPHA:171629, frequent)
- FHL1 (four and a half LIM domains 1): reducing body myopathy 1B (OMIM:300718)
- FIG4 (FIG4 phosphoinositide 5-phosphatase): Charcot-Marie-Tooth disease type 4J (OMIM:611228)
- FKRP (fukutin related protein): autosomal recessive limb-girdle muscular dystrophy type 2I (OMIM:607155); muscular dystrophy-dystroglycanopathy type B5 (OMIM:606612); FKRP-related limb-girdle muscular dystrophy R9 (ORPHA:34515, occasional); 1 more
- FKTN (fukutin): autosomal recessive limb-girdle muscular dystrophy type 2M (OMIM:611588, 1/3); Congenital muscular dystrophy without intellectual disability (ORPHA:370980, frequent)
- FRG1 (FSHD region gene 1): Facioscapulohumeral dystrophy (ORPHA:269, frequent)
- GALC (galactosylceramidase): Late-infantile/juvenile Krabbe disease (ORPHA:206443, frequent); Adult Krabbe disease (ORPHA:206448, occasional)
- GBA1 (glucosylceramidase beta 1): Hereditary late-onset Parkinson disease (ORPHA:411602, frequent)
- GDAP1 (ganglioside induced differentiation associated protein 1): Autosomal recessive Charcot-Marie-Tooth disease with hoarseness (ORPHA:101097, frequent); Charcot-Marie-Tooth disease type 4A (ORPHA:99948, occasional)
- GDAP2 (ganglioside induced differentiation associated protein 2): spinocerebellar ataxia, autosomal recessive 27 (OMIM:618369, 1/2)
- GFPT1 (glutamine--fructose-6-phosphate transaminase 1): Congenital myasthenic syndrome with glycosylation defect (ORPHA:353327, occasional)
- GIGYF2 (GRB10 interacting GYF protein 2): Hereditary late-onset Parkinson disease (ORPHA:411602, frequent)
- GJB1 (gap junction protein beta 1): Charcot-Marie-Tooth disease X-linked dominant 1 (OMIM:302800, 4/8); X-linked progressive cerebellar ataxia (ORPHA:1175, frequent)
- GLRA1 (glycine receptor alpha 1): hyperekplexia 1 (OMIM:149400)
- GMPPB (GDP-mannose pyrophosphorylase B): Congenital myasthenic syndrome with glycosylation defect (ORPHA:353327, occasional)
- GOSR2 (golgi SNAP receptor complex member 2): muscular dystrophy, congenital, with or without seizures (OMIM:620166, 1/2)
- GPHN (gephyrin): hyperekplexia 1 (OMIM:149400)
- GRIN2A (glutamate ionotropic receptor NMDA type subunit 2A): Landau-Kleffner syndrome (ORPHA:98818, occasional)
- GRM1 (glutamate metabotropic receptor 1): spinocerebellar ataxia 44 (OMIM:617691, 3/7)
- HADHA (hydroxyacyl-CoA dehydrogenase trifunctional multienzyme complex subunit alpha): Mitochondrial trifunctional protein deficiency (ORPHA:746, occasional)
- HADHB (hydroxyacyl-CoA dehydrogenase trifunctional multienzyme complex subunit beta): Mitochondrial trifunctional protein deficiency (ORPHA:746, occasional)
- HINT1 (histidine triad nucleotide binding protein 1): Autosomal recessive axonal neuropathy with neuromyotonia (ORPHA:324442, frequent)
- ISCU (iron-sulfur cluster assembly enzyme): hereditary myopathy with lactic acidosis due to ISCU deficiency (OMIM:255125, 1/1)
- JKAMP (JNK1/MAPK8 associated membrane protein): neurodevelopmental disorder with seizures and impaired intellectual and language development (OMIM:621533, 1/1)
- KIF1C (kinesin family member 1C): Autosomal spastic paraplegia type 58 (ORPHA:397946, frequent); spastic ataxia 2 (OMIM:611302, 1/7)
- LAMB2 (laminin subunit beta 2): Synaptic congenital myasthenic syndrome (ORPHA:98915, very rare)
- LMNA (lamin A/C): Emery-Dreifuss muscular dystrophy 2, autosomal dominant (OMIM:181350, 5/5)
- LMNB2 (lamin B2): progressive myoclonic epilepsy type 9 (OMIM:616540, 1/2)
- LRRK2 (leucine rich repeat kinase 2): Hereditary late-onset Parkinson disease (ORPHA:411602, frequent)
- MAPT (microtubule associated protein tau): Progressive supranuclear palsy-corticobasal syndrome (ORPHA:240103, frequent)
- MFN2 (mitofusin 2): Autosomal dominant Charcot-Marie-Tooth disease type 2A2 (ORPHA:99947, frequent)
- MICU1 (mitochondrial calcium uptake 1): proximal myopathy with extrapyramidal signs (OMIM:615673, 2/8)
- MPZ (myelin protein zero): Roussy-Lévy syndrome (ORPHA:3115, occasional)
- MRE11 (MRE11 double strand break repair nuclease): ataxia-telangiectasia-like disorder 1 (OMIM:604391); Ataxia-telangiectasia-like disorder (ORPHA:251347, occasional)
- MT-ATP6 (mitochondrially encoded ATP synthase 6): Familial infantile bilateral striatal necrosis (ORPHA:225154, occasional)
- MT-TE (mitochondrially encoded tRNA glutamic acid): Myopathy and diabetes mellitus (ORPHA:2596, occasional)
- MTPAP (mitochondrial poly(A) polymerase): Autosomal recessive spastic ataxia-optic atrophy-dysarthria syndrome (ORPHA:254343, frequent)
- MYPN (myopalladin): Cap myopathy (ORPHA:171881, occasional)
- NDC1 (NDC1 transmembrane nucleoporin): neurodevelopmental disorder with achalasia, polyneuropathy, and alacrima (OMIM:621328, 1/1)
- NDRG1 (N-myc downstream regulated 1): Charcot-Marie-Tooth disease type 4D (OMIM:601455, 1/3)
- NDUFA1 (NADH:ubiquinone oxidoreductase subunit A1): mitochondrial complex I deficiency, nuclear type 12 (OMIM:301020, 1/3)
- NEB (nebulin): nemaline myopathy 2 (OMIM:256030, 2/7)
- NEFH (neurofilament heavy chain): Charcot-Marie-Tooth disease axonal type 2CC (OMIM:616924)
- NEFL (neurofilament light chain): Charcot-Marie-Tooth disease type 2E (OMIM:607684, 1/2)
- NFU1 (NFU1 iron-sulfur cluster scaffold): hereditary spastic paraplegia 93 (OMIM:620938, 2/2)
- NKX2-1 (NK2 homeobox 1): hereditary progressive chorea without dementia (OMIM:118700, 1/4)
- NOL3 (nucleolar protein 3): myoclonus, familial, 1 (OMIM:614937, 8/11)
- NUDT2 (nudix hydrolase 2): intellectual developmental disorder with or without peripheral neuropathy (OMIM:619844, 2/2)
- NUP54 (nucleoporin 54): Familial infantile bilateral striatal necrosis (ORPHA:225154, occasional)
- NUP62 (nucleoporin 62): Familial infantile bilateral striatal necrosis (ORPHA:225154, occasional)
- OPA1 (OPA1 mitochondrial dynamin like GTPase): Behr syndrome (OMIM:210000, 1/4)
- PANK2 (pantothenate kinase 2): Atypical pantothenate kinase-associated neurodegeneration (ORPHA:216873, very rare); Classic pantothenate kinase-associated neurodegeneration (ORPHA:216866, frequent)
- PDE10A (phosphodiesterase 10A): Infantile-onset generalized dyskinesia with orofacial involvement (ORPHA:494526, frequent); infantile-onset generalized dyskinesia with orofacial involvement (OMIM:616921)
- PEX1 (peroxisomal biogenesis factor 1): peroxisome biogenesis disorder 1A (Zellweger) (OMIM:214100, 1/2)
- PEX16 (peroxisomal biogenesis factor 16): peroxisome biogenesis disorder 8B (OMIM:614877, 2/4)
- PI4KA (phosphatidylinositol 4-kinase alpha): hereditary spastic paraplegia 84 (OMIM:619621, 2/2)
- PIK3R5 (phosphoinositide-3-kinase regulatory subunit 5): ataxia with oculomotor apraxia type 3 (OMIM:615217, 4/4)
- PLEC (plectin): Plectin-related limb-girdle muscular dystrophy R17 (ORPHA:254361, frequent)
- PMP2 (peripheral myelin protein 2): Charcot-Marie-Tooth disease, demyelinating, type 1G (OMIM:618279, 1/3)
- PMP22 (peripheral myelin protein 22): Roussy-Lévy syndrome (ORPHA:3115, occasional)
- POLG (DNA polymerase gamma, catalytic subunit): Autosomal dominant progressive external ophthalmoplegia (ORPHA:254892, occasional); sensory ataxic neuropathy, dysarthria, and ophthalmoparesis (OMIM:607459, 2/7)
- POLG2 (DNA polymerase gamma 2, accessory subunit): Autosomal dominant progressive external ophthalmoplegia (ORPHA:254892, occasional)
- POLR3B (RNA polymerase III subunit B): Charcot-Marie-Tooth disease, demyelinating, IIA 1I (OMIM:619742, 1/6)
- POMT1 (protein O-mannosyltransferase 1): Congenital muscular dystrophy without intellectual disability (ORPHA:370980, frequent)
- PRNP (prion protein (Kanno blood group)): Huntington disease-like 1 (ORPHA:157941, occasional)
- PSAP (prosaposin): Metachromatic leukodystrophy, adult form (ORPHA:309271, frequent); Metachromatic leukodystrophy, juvenile form (ORPHA:309263, frequent); Metachromatic leukodystrophy, late infantile form (ORPHA:309256, frequent)
- PYROXD1 (pyridine nucleotide-disulphide oxidoreductase domain 1): myofibrillar myopathy 8 (OMIM:617258, 2/9)
- REEP1 (receptor accessory protein 1): spinal muscular atrophy, distal, autosomal recessive, 6 (OMIM:620011, 1/1)
- RETREG1 (reticulophagy regulator 1): neuropathy, hereditary sensory and autonomic, type 2B (OMIM:613115, 4/4)
- RFC4 (replication factor C subunit 4): Morimoto-Ryu-Malicdan neuromuscular syndrome (OMIM:621010, 1/1)
- RNF170 (ring finger protein 170): autosomal dominant sensory ataxia 1 (OMIM:608984, 1/2)
- RNU12 (RNA, U12 small nuclear): autosomal recessive spinocerebellar ataxia 33 (OMIM:620208, 6/6); Congenital cerebellar ataxia due to RNU12 mutation (ORPHA:512260, frequent)
- RPL10 (ribosomal protein L10): intellectual developmental disorder, X-linked, syndromic 35 (OMIM:300998, 1/4)
- RRM2B (ribonucleotide reductase regulatory TP53 inducible subunit M2B): Autosomal dominant progressive external ophthalmoplegia (ORPHA:254892, occasional)
- RTN2 (reticulon 2): neuronopathy, distal hereditary motor, autosomal recessive 11, with spasticity (OMIM:620854, 4/4)
- RYR3 (ryanodine receptor 3): congenital myopathy 20 (OMIM:620310, 1/2)
- SCN4A (sodium voltage-gated channel alpha subunit 4): congenital myopathy 22A, classic (OMIM:620351, 1/5); congenital myopathy 22B (OMIM:620369, 1/10)
- SCO2 (synthesis of cytochrome C oxidase 2): cardioencephalomyopathy, fatal infantile, due to cytochrome c oxidase deficiency 1 (OMIM:604377, 3/4); Autosomal recessive axonal Charcot-Marie-Tooth disease due to copper metabolism defect (ORPHA:521411, frequent)
- SCYL1 (SCY1 like pseudokinase 1): Acute infantile liver failure-cerebellar ataxia-peripheral sensory motor neuropathy syndrome (ORPHA:466794, frequent); acute infantile liver failure-cerebellar ataxia-peripheral sensory motor neuropathy syndrome (OMIM:616719, 2/3)
- SDHA (succinate dehydrogenase complex flavoprotein subunit A): Isolated succinate-CoQ reductase deficiency (ORPHA:3208, occasional)
- SDHAF1 (succinate dehydrogenase complex assembly factor 1): Isolated succinate-CoQ reductase deficiency (ORPHA:3208, occasional)
- SDHB (succinate dehydrogenase complex iron sulfur subunit B): Isolated succinate-CoQ reductase deficiency (ORPHA:3208, occasional)
- SDHD (succinate dehydrogenase complex subunit D): Isolated succinate-CoQ reductase deficiency (ORPHA:3208, occasional)
- SGCA (sarcoglycan alpha): Alpha-sarcoglycan-related limb-girdle muscular dystrophy R3 (ORPHA:62, frequent)
- SGCG (sarcoglycan gamma): Gamma-sarcoglycan-related limb-girdle muscular dystrophy R5 (ORPHA:353, frequent)
- SH3TC2 (SH3 domain and tetratricopeptide repeats 2): Charcot-Marie-Tooth disease type 4C (ORPHA:99949, frequent)
- SLC12A6 (solute carrier family 12 member 6): Charcot-Marie-Tooth disease, axonal, IIa 2II (OMIM:620068, 1/1)
- SLC19A3 (solute carrier family 19 member 3): biotin-responsive basal ganglia disease (OMIM:607483, 1/3)
- SLC25A1 (solute carrier family 25 member 1): myasthenic syndrome, congenital, 23, presynaptic (OMIM:618197)
- SLC25A4 (solute carrier family 25 member 4): Autosomal dominant progressive external ophthalmoplegia (ORPHA:254892, occasional)
- SLC25A42 (solute carrier family 25 member 42): metabolic crises, recurrent, with variable encephalomyopathic features and neurologic regression (OMIM:618416, 1/1)
- SMCHD1 (structural maintenance of chromosomes flexible hinge domain containing 1): Facioscapulohumeral dystrophy (ORPHA:269, frequent)
- SMG9 (SMG9 nonsense mediated mRNA decay factor): NEURODEVELOPMENTAL DISORDER WITH INTENTION TREMOR, PYRAMIDAL SIGNS, DYSPRAXIA, AND OCULAR ANOMALIES (OMIM:619995, 5/5)
- SNCA (synuclein alpha): Hereditary late-onset Parkinson disease (ORPHA:411602, frequent)
- SPR (sepiapterin reductase): dopa-responsive dystonia due to sepiapterin reductase deficiency (OMIM:612716, 1/2)
- SPTAN1 (spectrin alpha, non-erythrocytic 1): neuronopathy, distal hereditary motor, autosomal dominant 11 (OMIM:620528, 1/1)
- SPTLC1 (serine palmitoyltransferase long chain base subunit 1): neuropathy, hereditary sensory and autonomic, type 1A (OMIM:162400, 1/1)
- STIM1 (stromal interaction molecule 1): myopathy, tubular aggregate, 1 (OMIM:160565)
- TAF1 (TATA-box binding protein associated factor 1): X-linked dystonia-parkinsonism (ORPHA:53351, occasional)
- TPM2 (tropomyosin 2): Cap myopathy (ORPHA:171881, occasional)
- TPM3 (tropomyosin 3): Cap myopathy (ORPHA:171881, occasional)
- TTN (titin): myopathy, myofibrillar, 9, with early respiratory failure (OMIM:603689)
- TWNK (twinkle mtDNA helicase): Autosomal dominant progressive external ophthalmoplegia (ORPHA:254892, occasional); sensory ataxic neuropathy, dysarthria, and ophthalmoparesis (OMIM:607459, 2/7)
- VCP (valosin containing protein): Autosomal dominant Charcot-Marie-Tooth disease type 2Y (ORPHA:435387, occasional); Adult-onset distal myopathy due to VCP mutation (ORPHA:329478, frequent)
- VPS13D (vacuolar protein sorting 13 homolog D): autosomal recessive cerebellar ataxia-saccadic intrusion syndrome (OMIM:607317)
- VPS35 (VPS35 retromer complex component): Hereditary late-onset Parkinson disease (ORPHA:411602, frequent)
- VWA1 (von Willebrand factor A domain containing 1): neuronopathy, distal hereditary motor, autosomal recessive 7 (OMIM:619216, 6/17)
